Organism: Mus musculus
Source: CellMarker 2.0
Tissue: Endodontium
Condition: normal

Marker genes (3):
- Pou5f1 (POU domain, class 5, transcription factor 1): reported as Oct4; experiment (PMID 32284993)
- Sox2 (SRY (sex determining region Y)-box 2): experiment (PMID 32284993)
- Mki67 (antigen identified by monoclonal antibody Ki 67): reported as Ki67; experiment (PMID 32284993)

Cell type: Dental papilla cell, Endodontium
Papers: Regeneration of pulpo-dentinal-like complex by a group of unique multipotent CD24a + stem cells. Science advances 2020 (PMID 32284993)
